Set: PMC3145766-pone.0022856.s007.xlsx-Down-reg-overrep-bp-BINGO-Unnamed 19
Species: Homo sapiens
Database: Enrichr library Rummagene signatures
Study: PMC3145766
Set type: gene sets mined from supplementary tables of open-access papers
Resource: https://rummagene.com/

Labelled down (11):
CDC14B, CDC14C, CDCA4, DNAJB12, IGFBP6, NUP155, PLLP, PRORP, PTBP1, SOX13, UNC5D
